# neurodevelopmental disorder with hypotonia, facial dysmorphism, and brain abnormalities

Organism: Homo sapiens
Source: GenCC gene-disease validity submissions

Genes (1):
- PPP1R21 (protein phosphatase 1 regulatory subunit 21): definitive (autosomal recessive, ClinGen) PMID:29808498 PMID:30520571; strong (autosomal recessive, Labcorp Genetics (formerly Invitae)) PMID:25613075 PMID:28940097; definitive (autosomal recessive, G2P) PMID:28940097 PMID:29808498; strong (autosomal recessive, PanelApp Australia) PMID:30520571

Identifier: MONDO:0859165
